Clostridium sardiniense: curated Gene Ontology annotations
Source: UniProt-GOA
Evidence codes: EXP inferred from experiment

7-beta-hydroxysteroid dehydrogenase (NADP+) activity (molecular function, GO:0047022)
- hdhb (7beta-hydroxysteroid dehydrogenase): enables, EXP PMID:22198717
